microRNA set: resolution of recombination intermediates (GO:0071139)
Species: Mus musculus
Database: miEAA, GO Annotations indirect mature

microRNAs (45):
mmu-miR-10a-5p, mmu-miR-10b-5p, mmu-miR-1195, mmu-miR-1199-5p, mmu-miR-129-1-3p, mmu-miR-129-2-3p, mmu-miR-136-5p, mmu-miR-151-3p, mmu-miR-1896, mmu-miR-298-5p, mmu-miR-3064-5p, mmu-miR-3065-5p, mmu-miR-3082-5p, mmu-miR-3084-3p, mmu-miR-3085-3p, mmu-miR-3089-5p, mmu-miR-3097-3p, mmu-miR-3102-5p, mmu-miR-3109-3p, mmu-miR-3110-5p, mmu-miR-329-3p, mmu-miR-339-5p, mmu-miR-342-3p, mmu-miR-3473d, mmu-miR-362-3p,
mmu-miR-377-3p, mmu-miR-3961, mmu-miR-466f-3p, mmu-miR-466q, mmu-miR-467f, mmu-miR-5101, mmu-miR-5113, mmu-miR-5125, mmu-miR-5135, mmu-miR-544-5p, mmu-miR-546, mmu-miR-5617-5p, mmu-miR-6380, mmu-miR-665-3p, mmu-miR-669c-3p, mmu-miR-674-5p, mmu-miR-706, mmu-miR-709, mmu-miR-717, mmu-miR-876-5p
